# ESCRT I complex

Organism: Arabidopsis thaliana
Source: Gene Ontology annotations
Aspect: cellular component
Evidence codes: IBA biological aspect of ancestor; IEA electronic annotation; IPI physical interaction; ISS sequence or structural similarity

An endosomal sorting complex required for transport. It consists of the class E vacuolar protein sorting (Vps) proteins and interacts with ubiquitinated cargoes.

Genes annotated directly (9):
- VPS28-2 (Vacuolar protein sorting-associated protein VPS28 family protein): part of, IEA; IBA; ISS PMID:17090720
- AT1G20110 (RING/FYVE/PHD zinc finger superfamily protein): part of, IPI with ELC, ELC-Like PMID:25438943; IBA
- AT2G38830 (Ubiquitin-conjugating enzyme/RWD-like protein): part of, IBA
- ELC (Ubiquitin-conjugating enzyme/RWD-like protein): part of, IBA; ISS PMID:17090720
- VPS37-1 (Modifier of rudimentary (Mod(r)) protein): part of, IBA; IEA; ISS PMID:17090720
- AT2G36680 (Modifier of rudimentary (Mod(r)) protein): part of, IBA; IEA; ISS PMID:17090720
- VPS28-1 (vacuolar protein sorting-associated protein-like protein): part of, IEA; IBA; ISS PMID:17090720
- ELC-Like (ELCH-like protein): part of, IBA; ISS PMID:17090720
- AT5G53330 (Ubiquitin-associated/translation elongation factor EF1B protein): part of, IEA

Identifier: GO:0000813
Parent terms: is a ESCRT complex; is a membrane protein complex; part of endosome membrane
